# postsynaptic specialization

Organism: Caenorhabditis elegans
Source: Gene Ontology annotations
Aspect: cellular component
Evidence codes: IBA biological aspect of ancestor

A network of proteins within and adjacent to the postsynaptic membrane. Its major components include neurotransmitter receptors and the proteins that spatially and functionally organize them such as anchoring and scaffolding molecules, signaling enzymes and cytoskeletal components.

Genes annotated directly (3):
- dlgr-1 (NET domain-containing protein;Protein kinase domain-containing protein): is active in, IBA
- lin-46 (MoeA N-terminal and linker domain-containing protein): is active in, IBA
- moc-1 (MoaB/Mog domain-containing protein): is active in, IBA

Further genes annotated to more specific terms (25):
- Y57G11C.22 (PRKCA-binding protein)
- unc-43 (Calcium/calmodulin-dependent protein kinase II association-domain domain-containing protein;Calcium/calmodulin-dependent protein kinase type II)
- glr-1 (Glutamate receptor 1)
- nsy-1 (Mitogen-activated protein kinase kinase kinase nsy-1;mitogen-activated protein kinase kinase kinase)
- gopc-1 (Golgi-associated PDZ and coiled-coil motif-containing protein)
- add-2 (Adducin-related protein 2;Class II aldolase/adducin N-terminal domain-containing protein)
- lin-7 (Protein lin-7 homolog)
- glr-4 (GLutamate Receptor family (AMPA))
- glr-3 (Glutamate receptor ionotropic, kainate glr-3)
- nmr-2 (Ionotropic glutamate receptor C-terminal domain-containing protein;PBPe domain-containing protein)
- glr-2 (Glutamate receptor 2)
- dlg-1 (Disks large homolog 1)
- shn-1 (Protein shank)
- add-1 (Adducin-related protein 1;Class II aldolase/adducin N-terminal domain-containing protein)
- mgl-2 (G-protein coupled receptors family 3 profile domain-containing protein)
- glr-5 (GLutamate Receptor family (AMPA))
- F35H10.10 (G-protein coupled receptors family 3 profile domain-containing protein)
- oxi-1 (Ubiquitin-protein ligase E3B)
- kel-8 (BACK domain-containing protein;BTB domain-containing protein;Kelch-like protein 8)
- stg-1 (STarGazin (mammalian calcium channel) homolog)
- casy-1 (Calsyntenin C-terminal domain-containing protein;Secreted calsyntenin-1)
- glr-6 (Glutamate receptor ionotropic, kainate 2;Ionotropic glutamate receptor C-terminal domain-containing protein)
- efk-1 (Eukaryotic elongation factor 2 kinase)
- nab-1 (Neurabin-1)
- lgc-55 (Ligand-Gated ion Channel)

Identifier: GO:0099572
Parent terms: is a organelle; part of postsynapse
Child terms with annotated genes: postsynaptic density (25); postsynaptic specialization membrane (13)
